ZKSCAN8 (zinc finger with KRAB and SCAN domains 8)
Homo sapiens, ChEA3 tissue library, other lower GI

Content: genes co-expressed with the factor in samples of this tissue

Co-expressed genes (300):
CUL4B, RNF38, SOCS5, MTMR2, DCTN4, FKTN, TEAD1, GSK3B, MAP3K7, POLR2M, TNKS, COG6, SPART, BPNT2, FRS2, AFF4, TNKS2, PRRC1, SLC71A1, GTF3C4, PHTF2, RFX7, WDFY1, WDR26, C5orf22,
ITGAV, MEX3C, MOSPD2, MAPK8, RANBP9, CDK19, MMGT1, FAM171B, DESI2, WDR47, RYK, MAP4K5, SS18, TWSG1, ATMIN, ITGB1, RB1, BTBD1, SPATA31H1, CEP120, SEC24B, LRCH2, PRKD3, SOS1, ADAM17,
EFCAB14, UBXN2B, ATF2, ZBTB33, ATAD1, TNPO1, ZMYND11, ANKRD28, NEMP1, ASXL2, TMED8, CAMSAP2, DDR2, WAC, LATS1, OSBPL9, RALGAPB, INTS8, KLHL9, SLC36A4, BMPR2, CACNA2D1, EIF2AK2, PRKCI, NIPAL2,
MBNL2, SEPTIN2, ATP6V1C1, TRPC1, ZSCAN26, PPP3CB, PLEKHA8, CTD-2010I16.1, AKAP11, ANKIB1, PRKAR1A, USO1, MBTPS2, NFYA, TMEM106B, EIF4G2, FHIP2A, QKI, ZNF25, ZXDB, KATNAL1, SEC23IP, QSER1, ZNF449, MANEA,
ZFP28, MTMR6, TAB2, RBBP9, SMAD5, UBE4A, NFAT5, MINAR1, SLC30A6, ZNF697, LANCL1, PAK2, POT1, C5orf15, PPP3R1, SLAIN2, ZBTB21, IPO8, RECK, PCNX4, CLIC4, RASA1, UBQLN1, UBE2G1, MARCHF5,
RBMS1, FBXO11, CCDC6, HCFC2, MIA3, UBTD2, EPC2, STRN, PIGK, SEL1L, CSRNP2, MED23, SMARCA5, CLOCK, CRYZP1, ZNF12, PTGR3, ZFR, FAM13B, ELOVL5, CUL3, PJA2, TAF9B, C21orf140, SPIRE1,
ZBTB2, GNPDA2, BRAF, XPO4, ADAM10, SLC7A6, XPOT, HAUS6, CDC27, SMARCAD1, BICRAL, MDFIC, ZC3H7A, TENT2, PTPN11, UBXN7, YWHAQ, PRDM10, RNF150, LTN1, DCBLD2, CHM, ZSWIM6, EPM2AIP1, SLC71A2,
LNPK, WWC2, UBE2D3, ZNF41, EFR3A, BMI1, NSMAF, ABCE1, CDC23, PDCD6IP, NEDD1, PTAR1, ZNF354C, TMEM39A, PAIP1, ZHX1, GSPT1, RAB23, SPIN1, RRM2B, KPNA4, SLC22A15, SCYL2, RBM18, FAM8A1,
ATG2B, ZBTB1, CSDE1, KLF12, VAMP7, RPRD1A, TSEN15, PPP2R5E, RAB11FIP2, DCUN1D4, FGF2, MARF1, TMX3, FOXJ3, WDR48, EXOC5, CCNJ, ZDHHC2, TMEM263, NR1D2, MIB1, KPNA1, RIMOC1, PKD2, DPY19L3,
GUF1, RNF139, ZNF146, ASB7, UBA3, POGK, TMEM184C, CPNE3, ZNF260, GOPC, SLC35A5, GPR180, FNDC3A, MEF2A, HS2ST1, TRIM33, PDS5A, LRP11, RP11-598P20.3, LYSMD3, SPTLC1, GABPA, SERINC3, FBXL17, PGM3,
UBP1, CNOT6, TRIM37, CHIC1, UBE3A, GNAQ, ZFP1, CGGBP1, ZFYVE9, ADAM9, ASAP2, MSL2, RBM27, SMAD4, OSBPL8, YTHDC2, NMD3, MFAP3, ATP11C, DIMT1, TRMT1L, TOP2B, TMED2, RAB12, LEMD3,
HECTD2, TBCEL, TIGD7, DIS3, ZBTB11, SYNJ1, MARCHF7, INPP5F, ERGIC2, FZD6, TMEM200A, POGLUT3, RNF111, BNIP2, SEPTIN10, ZNF510, UBQLN2, TRAPPC6B, WDR41, RC3H2, RBPJ, PDGFC, ACAP2, TCF12, GNA13
